Gene list: MyTH4 domain
Species: Homo sapiens
Database: Harmonizome dataset InterPro Predicted Protein Domain Annotations
Link: https://www.ebi.ac.uk/interpro/entry/IPR000857
Set type: protein domain
Association: protein-protein domain associations by sequence similarity to domain signatures
Measurement: association by computational motif search

Genes (8):
- ARHGAP39 (Rho GTPase activating protein 39)
- MYO10 (myosin X)
- MYO15A (myosin XVA)
- MYO7A (myosin VIIA)
- MYO7B (myosin VIIB)
- PLEKHH1 (pleckstrin homology, MyTH4 and FERM domain containing H1)
- PLEKHH2 (pleckstrin homology, MyTH4 and FERM domain containing H2)
- PLEKHH3 (pleckstrin homology, MyTH4 and FERM domain containing H3)
